Organism: Gallus gallus
Source: Gene Ontology annotations
Aspect: molecular function
Evidence codes: IEA electronic annotation

Genes annotated directly (1):
- ASPDH: enables, IEA

GO term: L-aspartate dehydrogenase [NAD(P)+] activity
Catalysis of the reaction: Catalysis of the reaction: L-aspartate + NAD(P)+ + H2O = oxaloacetate + NH4+ + NADPH + H+.
Identifier: GO:0033735
Parent terms: is a amino-acid dehydrogenase [NAD(P)+] activity
